Phenotype: small hindlimb buds
Species: Mus musculus
Database: Mouse Genome Informatics, Mammalian Phenotype annotations of single-gene genotypes
Description: reduced size of the limb bud that normally develops into a hindlimb (usually the leg or back limb in mammalian species)
Identifier: MP:0013169
Synonyms: decreased hind limb bud size; decreased hindlimb bud size; decreased posterior limb bud size; reduced hind limb bud size; reduced hindlimb bud size; reduced posterior limb bud size
Parent terms: is a small limb buds; is a abnormal hindlimb bud morphology

Genes whose perturbation gives this phenotype (5):
- Ccnf (cyclin F): Ccnf<tm1.1Sje>/Ccnf<tm1.1Sje> PMID:14993286
- Lx (luxate): Lx/Lx
- Tbx3 (T-box 3): Tbx3<tm1Pa>/Tbx3<tm1Pa> PMID:12668638
- Tbx4 (T-box 4): Tbx4<tm1Pa>/Tbx4<tm1Pa> PMID:12736212; Tbx4<tm1.1Pa>/Tbx4<tm1.1Pa> PMID:12736212
- Tmem132a (transmembrane protein 132A): Tmem132a<tm1a(KOMP)Wtsi>/Tmem132a<tm1a(KOMP)Wtsi> PMID:39385148
